Organism: Mus musculus
Source: Mouse Genome Informatics, Mammalian Phenotype annotations of single-gene genotypes

Genes whose perturbation gives this phenotype (20):
- Abca5 (ATP-binding cassette, sub-family A member 5): Abca5<tm1Akya>/Abca5<tm1Akya> PMID:15870284
- Ap1g1 (adaptor protein complex AP-1, gamma 1 subunit): Ap1g1<fgt>/Ap1g1<fgt> PMID:27090238
- Atcay (ATCAY kinesin light chain interacting caytaxin): Atcay<ji>/Atcay<ji>
- Cga (glycoprotein hormones, alpha subunit): Cga<tm1Sac>/Cga<tm1Sac> PMID:7544315
- Duox2 (dual oxidase 2): Duox2<thyd>/Duox2<thyd> PMID:17440044
- Fas (Fas cell surface death receptor): Fas<lpr>/Fas<lpr> PMID:7628400
- Lhx3 (LIM homeobox protein 3): Lhx3<tm1.1Sjr>/Lhx3<tm1.1Sjr> PMID:21149718
- Manba (mannosidase, beta A, lysosomal): Manba<tm1Khf>/Manba<tm1Khf> PMID:16377659
- Marveld2 (MARVEL (membrane-associating) domain containing 2): Marveld2<tm1.1Sria>/Marveld2<tm1.1Sria> PMID:23979167
- Nkx2-1 (NK2 homeobox 1): Nkx2-1<tm2Shk>/Nkx2-1<tm2Shk> PMID:16601074
- Runx2 (runt related transcription factor 2): Runx2<tm1Kish>/Runx2<+> PMID:20375239
- Slc26a4 (solute carrier family 26, member 4): Slc26a4<loop>/Slc26a4<loop> PMID:24760582
- Slc26a7 (solute carrier family 26, member 7): Slc26a7<tm1Sole>/Slc26a7<tm1Sole> PMID:30333321
- Slc30a10 (solute carrier family 30, member 10): Slc30a10<tm1.1Sommu>/Slc30a10<tm1.1Sommu> PMID:28461334
- Tg (thyroglobulin): Tg<cog>/Tg<cog>
- Thra (thyroid hormone receptor alpha): Thra<tm2Ven>/Thra<tm2Ven> PMID:11731613; Thra<tm1Jas>/Thra<tm1Jas> PMID:9927422
- Thrb (thyroid hormone receptor beta): Thrb<tm1Df>/Thrb<tm1Df> PMID:8670802; Thrb<tm1.1Syc>/Thrb<+> PMID:11069286; Thrb<tm1Olc>/Thrb<tm1Olc> PMID:9927422
- Tpo (thyroid peroxidase): Tpo<R479C>/Tpo<R479C> PMID:16762971; Tpo<tee>/Tpo<tee> PMID:24297261; Tpo<tee-2J>/Tpo<tee-2J> PMID:24297261
- Tshr (thyroid stimulating hormone receptor): Tshr<tm1Rmar>/Tshr<tm1Rmar> PMID:12432094; Tshr<hyt>/Tshr<hyt> PMID:7209519; Tshr<hyt-2J>/Tshr<hyt-2J>; 1 more
- Wfs1 (wolframin ER transmembrane glycoprotein): Wfs1<tm1Koks>/Wfs1<tm1Koks> PMID:24710642

Further genes annotated to more specific terms (4):
- Cav1 (caveolin 1, caveolae protein)
- htd
- Pax8 (paired box 8)
- Pten (phosphatase and tensin homolog)

Phenotype: abnormal thyroid follicle morphology
any structural anomaly of the small spherical vesicular components of the thyroid gland that are lined with epithelium and contain a colloid substance that both serves as a reservoir of materials for thyroid hormone production and stores thyroid hormones
Identifier: MP:0004696
Parent terms: is a abnormal thyroid gland morphology
Child terms with annotated genes: abnormal thyroid follicular cell morphology (8)
